cellular response to heat
Sus scrofa, Gene Ontology annotations

Any process that results in a change in state or activity of a cell (in terms of movement, secretion, enzyme production, gene expression, etc.) as a result of a heat stimulus, a temperature stimulus above the optimal temperature for that organism.

Identifier: GO:0034605
Synonyms: cellular response to heat stress
Parent terms: is a response to heat; is a cellular response to stress
Child terms with annotated genes: mRNA export from nucleus in response to heat stress (1); cellular heat acclimation (3)
Aspect: biological process
Evidence codes: IBA biological aspect of ancestor; IEA electronic annotation; ISS sequence or structural similarity

Genes annotated directly (6):
- CLPB (ClpB family mitochondrial disaggregase): involved in, IBA; IEA
- FGF1 (fibroblast growth factor 1): involved in, IEA; ISS
- IL1A (interleukin 1 alpha): involved in, ISS; IEA
- PRKACA (protein kinase cAMP-activated catalytic subunit alpha): involved in, ISS
- SUMO1 (small ubiquitin like modifier 1): involved in, ISS
- VCP (valosin containing protein): involved in, IEA; ISS

Genes annotated directly: involved in, IEA (12):
BAG3, DAXX, DNAJB1, HIKESHI, HMOX1, HSF1, HSPA6, HTRA2, IER5, SLU7, TCIM, TRPV1

Genes annotated directly: involved in, IBA (4):
HSP90AB1, HSP90AA1, DNAJA4, DNAJA2

Further genes annotated to more specific terms (4):
HSBP1, HSBP1L1, NUP160, RBBP7
